EGF-related primary hypomagnesemia with intellectual disability
Homo sapiens, GenCC gene-disease validity submissions

Identifier: MONDO:0850088

Genes (1):
- EGF (epidermal growth factor): supportive (autosomal recessive, Orphanet) PMID:17671655
